inositol-3,4,6-trisphosphate 1-kinase activity
Mus musculus, Gene Ontology annotations

Catalysis of the reaction: 1D-myo-inositol 3,4,6-trisphosphate + ATP = 1D-myo-inositol 1,3,4,6-tetrakisphosphate + ADP + H+.

Identifier: GO:0052835
Synonyms: inositol 3,4,6-trisphosphate 1-kinase activity
Parent terms: is a inositol trisphosphate kinase activity
Aspect: molecular function
Evidence codes: IEA electronic annotation; ISO sequence orthology; ISS sequence or structural similarity

Genes annotated directly (1):
- Itpk1 (inositol 1,3,4-triphosphate 5/6 kinase): enables, ISS; IEA; ISO
